Set: MP_ABNORMAL_CNS_GLIAL_CELL_MORPHOLOGY
Species: Mus musculus
Database: MSigDB 2026.2.Mm, Mammalian Phenotype Ontology
Description: any structural anomaly of non-neuronal cells of the central nervous system that form the myelin insulation of nervous pathways, guide neuronal migration during development, and exchange metabolites with neurons
Exact source: MP:0000952

Members (287):
Aipl1, Hes5, Clcn7, Atoh7, Tyrobp, Mapt, Tlr2, Atp2b1, Trappc9, 2310039L15Rik, Prph2, Atxn7, Nfe2l2, Lamb2, Slc20a2, Pycr2, Zfp488, Lrrk2, Dnai1, Nos2, Susd4, Mgrn1, Map3k1, Cln3, Pou3f2,
Pi4k2a, Adgrg1, Nxnl1, Olig1, Mrpl3, Gpr101, Nkx2-2, Scarb2, Abcd1, Kcna1, Thap11, Gpr17, Pomgnt2, Cacna2d2, Cx3cr1, Psap, Tnfrsf1b, Snta1, Neurog2, Slc25a46, Cables1, Cln6, Plp1, Cers6, Vim,
Qki, Wdfy3, Clp1, Igf2bp1, Nr1h2, Lamc1, Lyst, Clcn3, Ercc6, Mt3, Prkn, Pten, Atrn, Zfp24, Rs1, Cp, Mgat5b, Fuca1, Spg11, Vps35, Tardbp, Esr2, Ppt1, Epg5, Ercc8,
Mir592, Vac14, Il6st, Rho, Crb1, Hoxb8, Ntrk2, Arsa, Hsd17b4, Foxj1, Marveld1, Eml1, Plxna1, Impg2, Foxg1, Hacl1, Als2, Vegfa, Ins2, Phf21b, Zfp106, Zranb1, Gatad2b, Pstpip2, Fig4,
Kcnq3, Gba1, Mbp, Gns, Coq9, Ptprz1, Gjc2, Pea15a, Galc, Canx, Klk6, Matr3, Id4, Cers1, Il4, Pafah1b1, Ctsd, Atp13a2, Trib2, Npc1, Ptprc, Syne2, Iqsec2, Lama1, Mmp9,
Hepacam, Kcnk13, Drd2, Hsf1, Sox10, Wdr45, Atr, Mlc1, Ldlr, Slc4a3, Il34, Atp7b, Mag, Tnfrsf1a, Zfp597, Adrb2, L2hgdh, Il4ra, Cntnap2, Aldh4a1, Parl, Alg13, Foxc1, Ndufs4, Atxn3,
Lif, Braf, Ogg1, Eif2b5, Ap5z1, Bloc1s2, Aspm, Grn, Cbs, Htra2, Cacna1g, Map2k1, Tubb4a, Asah1, Prkab1, Adar, Hfe, Ermn, Mmp12, Zfp365, Il1b, App, Plxnb2, Mfsd8, Fkrp,
Snca, Hivep2, Gfap, Abcd2, Gpr34, Folh1, Sumf1, Il6, Pde6b, Neurod1, Arsg, Echs1, Afg3l2, Trim47, Dner, Akr1c14, Pomgnt1, Rsph9, Nrg1, Foxp2, Spp1, Ebi3, Tert, Cd200, Spi1,
Fa2h, Acp2, Hspg2, Kcna5, Taco1, Ndrg2, Chd7, Fam76b, Aspa, Enpp6, Ncam1, Fshr, Ndst1, Tbc1d7, Rora, Prelp, Hgsnat, Zfyve26, Idua, Chsy1, Abhd12, Lifr, Kcnj10, Ass1, Hgs,
Nr2e1, Htt, Nhlrc1, Dync1h1, Atp1a3, Hax1, Gnptab, Tenm4, Gnat2, Col4a1, Vps54, Pdcd6ip, Itgb8, 1600014C10Rik, Aga, Fam161a, Prnp, Ptpn6, Cd81, Cadm1, Serpine2, 9630013A20Rik, Tk2, Gli3, 2310061I04Rik,
Tnfrsf21, Wwox, Eif2b4, Pdgfra, Ltn1, Tspan2, Sod1, Mapk8ip3, Csf1, Il18, Pdgfb, Sim1, Cntf, Ercc2, Hprt1, Scyl1, Anxa11, B4gat1, Neu1, Crppa, Slc6a8, Ireb2, Tmem161b, Slc9a6, Cav1,
Csf1r, Erbb2, Cd40lg, Gls, Cdkn1b, Dmd, Slc33a1, Slc19a3, Smpd3, Pcdha9, Acbd5, Mdga2
